Organism: Mus musculus
Source: Enrichr library ENCODE Histone Modifications 2015
Set type: genes marked by a histone modification in a cell type, from ChIP-seq
Resource: http://genome.ucsc.edu/ENCODE/downloads.html

Genes (2651):
1700001O22Rik, 1700007F19Rik, 1700010B08Rik, 1700012I11Rik, 1700019G24Rik, 1700020G17Rik, 1700020L24Rik, 1700020M21Rik, 1700020N18Rik, 1700025B11Rik, 1700026D11Rik, 1700028J19Rik, 1700029B22Rik, 1700029F12Rik, 1700029J03Rik, 1700029M20Rik, 1700029N11Rik, 1700036G14Rik, 1700041C23Rik, 1700044C05Rik, 1700047L14Rik, 1700051A21Rik, 1700061I17Rik, 1700064M15Rik, 1700065I16Rik,
1700065J11Rik, 1700065O20Rik, 1700072B07Rik, 1700080N15Rik, 1700092C10Rik, 1700108F19Rik, 1700123K08Rik, 1700125G02Rik, 1700125H03Rik, 1810010H24Rik, 1810053B23Rik, 2010016I18Rik, 2210409E12Rik, 2310005E17Rik, 2310020H05Rik, 2310069B03Rik, 2310069G16Rik, 2610307P16Rik, 2700070H01Rik, 2700089I24Rik, 3010001F23Rik, 3110015C05Rik, 3110021N24RIK, 4732471J01Rik, 4833412C05Rik,
4833422C13Rik, 4833427F10Rik, 4921504E06Rik, 4921539E11Rik, 4922502H24Rik, 4930404H11Rik, 4930405J17Rik, 4930413F20Rik, 4930425K10Rik, 4930425O10Rik, 4930431P03Rik, 4930442J19Rik, 4930444F02Rik, 4930447C04Rik, 4930447J18Rik, 4930449E18Rik, 4930449I24Rik, 4930452G13Rik, 4930455F16Rik, 4930456L15Rik, 4930465K10Rik, 4930471C04Rik, 4930474N09Rik, 4930483O08Rik, 4930486F22Rik,
4930487H11Rik, 4930512B01Rik, 4930515B02Rik, 4930519D14Rik, 4930523C07Rik, 4930524O05Rik, 4930525D18Rik, 4930527F14Rik, 4930542D17Rik, 4930546K05Rik, 4930550C14Rik, 4930552N02Rik, 4930556J02Rik, 4930563E18Rik, 4930563M21Rik, 4931408D14Rik, 4932416K20Rik, 4933401D09Rik, 4933402D24Rik, 4933402N03Rik, 4933404G15Rik, 4933404K08Rik, 4933405E24Rik, 4933407E24Rik, 4933407G14Rik,
4933407I05Rik, 4933409G03Rik, 4933416M06Rik, 4933417E11Rik, 4933417O13Rik, 4933427D06Rik, 4933427E13Rik, 4933430M04Rik, 4933433H22Rik, 4933436E23Rik, 4933440M02Rik, 5330439B14Rik, 5430434I15Rik, 5730435O14Rik, 5830416I19Rik, 5830418P13Rik, 5930438M14Rik, 6330407A03Rik, 7420700N18Rik, 8430437L04Rik, 9130008F23Rik, 9130019P16Rik, 9330175M20Rik, 9430041J12Rik, 9430069I07Rik,
9530059O14Rik, 9830166K06Rik, a, A1cf, A230001M10Rik, A330032B11Rik, A3galt2, A4gnt, A630095N17Rik, A730018C14Rik, A730020M07Rik, A730043L09Rik, A730085K08Rik, A930003A15Rik, A930003O13Rik, A930004D18Rik, AA388235, Aanat, AB124611, Abca12, Abca13, Abca16, Abca17, Abcb11, Abcb1b,
Abcc2, Abcg5, Abhd6, Ablim3, ABP1, Abr, Acacb, Acadl, Acap2, Acat3, Acbd4, Ace, Ace3, Acer2, Ccr9, Ackr2, Acod1, Acot11, Acot12, Acox2, Acox3, Acoxl, Acp1, Acp4, Acsf2,
Acsl6, Acsm3, Acta2, Actc1, Actl11, Actl6b, Actn1, Actn2, Acvr2a, Ada, Adam18, Adam1a, Adam22, Adam23, Adam5, Adamts4, Adamts8, Adarb1, Adarb2, Adck2, Adck5, Adcy9, Adgb, Adgre1, Adgrg2,
Adgrg3, Adgrg5, Adgrg6, Adgrg7, Adgrl1, Adgrv1, Adh1, Adh4, Adh6a, Adh7, Adipoq, Adm2, Adra2a, Adra2b, Adss1, Adtrp, Aebp1, AF366264, Agbl3, Agpat3, Agrn, Agrp, Agtr1b, Agxt2, Ahdc1,
Ahnak, AI115009, AI507597, AI747448, Aicda, Aif1, Aif1l, Aifm3, Ajuba, AK129341, Akap12, Akap19, Akap3, Akr1d1, Akr7a5, Akt3, Aldh1a2, Aldh1a3, Aldh1l1, Aldh1l2, Aldh2, Aldh3a1, Aldh3b1, Aldh3b2, Alms1,
Alms1-ps2, Alppl2, Altre, Amdhd1, Amotl1, Amt, Amz1, Ang2, Ang4, Ang6, Angel1, Angptl2, Angptl4, Ankdd1b, Ankrd1, Ankrd13d, Ankrd22, Ankrd29, Ankrd34a, Ankrd34b, Ankrd44, Ankrd45, Ankrd53, Ankrd68, Anks4b,
Ano1, Ano4, Antxr1, Anxa11, Anxa3, Dao, Aoc1l1, Aoc1l2, Ap1m2, Ap2a2, Ap3m2, Apela, Aph1b, Aplnr, Apoc2, Apoc3, Apof, Apol7c, Apol7d, Apol7e, Apoo-ps, Aqp3, Arap1, Areg, Arhgef11,
Arhgef15, Arhgef18, Arhgef19, Arhgef2, Arhgef28, Arhgef3, Arhgef37, Arhgef38, Arhgef40, Arhgef5, Arid3c, Arl10, Arl11, Armc2, Armc3, Arpin, Arr3, Arsi, Arvcf, Asah2, Asb14, Ascl4, Asic3, Asnsd1, Aspdh,
Asz1, Atcayos, Atf3, Atg16l2, Atn1, Atoh1, Atp12a, Atp13a5, Atp1a2, Atp1a3, Atp1a4, Atp4a, Atp4b, Atp6v0d2, Atp8b3, Atp8b4, Atpaf1, Atrnl1, AU015228, AU019990, AU021092, AU023871, Aurkc, AW112010, Azgp1,
B230312C02Rik, B3gat2, B3gnt5, B3gnt7, B430010I23Rik, B430212C06Rik, B930092H01Rik, Baalc, Bahcc1, BB031773, BB283400, Bbox1, Bbs5, BC016579, BC022687, BC030476, BC039966, BC048562, BC049730, BC051019, BC051142, BC055111, BC061194, BC089597, BC100530,
BC125332, Bcan, Bcas3os2, Bcl3, Bcl6b, Bco1, Bco2, Bcorl1, Best2, Bgn, Bicdl2, Bik, Blk, Blnk, Bmp8a, Bmyc, Bnipl, Boc, Bpifa1, Bpifa2, Bpifa5, Bpifa6, Bpifb1, Bpifb2, Bpifb3,
Bpifb4, Bpifb5, Bpifb6, Brme1, Brwd1, Bsx, Btbd7, Btc, Btla, Btn2a2, Btnl10, Btnl4, Bvht, C130083M11Rik, C1qtnf1, C1qtnf2, C1qtnf3, C1qtnf4, C1qtnf9, C230024C17Rik, C3, C330024C12Rik, C530044C16Rik, C5ar1, C87198,
C9, Ca14, Ca4, Cables2, Cabp4, Cabp5, Cacna2d4, Cacnb1, Cacnb3, Cacng1, Cacng7, Calca, Calcr, Calhm6, Calml4, Caly, Camk1, Camk1g, Camk2a, Camk4, Camp, Camsap3, Capn9, Capstert, Carmil2,
Casp8, Cast, Castor1, Cav1, Cav2, Cavin3, Cbr1, Cc2d1a, Cc2d2a, Ccdc148, Ccdc170, Ccdc175, Ccdc33, Ccdc38, Ccdc63, Ccdc70, Ccdc73, Ccdc8, Ccer2, Cckbr, Ccl24, Ccl3, Ccl4, Ccl5, Ccl9,
Ccnd1, Ccno, Ccnq-ps2, Ccr6, Cct8l1, Cd163, Cd177, Cd19, Cd1d1, Cd1d2, Cd2, Cd209g, Cd27, Cd28, Cd302, Cd33, Cd34, Cd38, Cd3d, Cd3g, Cd40, Cd52, Cd55b, Cd6, Cd63,
Cd70, Cd74, Cd79a, Cd82, Cd86, Cdc42ep5, Cdh10, Cdh6, Cdhr2, Cdk15, Cdkl1, Cdkl2, Cdon, Cdrt4, Cdsn, Cdyl, Ceacam16, Ceacam18, Cerk, Cerkl, Cers3, Cers5, Cers6, Ces2a, Ces2c,
Ces2d-ps, Ces2f, Cfap126, Cfap157, Cfap44, Cfap69, Cfap74, Cfap77, Cfap95, Cfap97d2, Cfc1, Cfi, Cftr, Cgnl1, Cgref1, Ch25h, Chadl, Chct1, Chit1, Chn1, Chpf2, Chrm1, Chrm5, Chrna1, Chrna5,
Chrna9, Chrnb4, Chrne, Chst12, Cib3, Cibar2, Cidec, Cimap1d, Cimap3, Cimip2b, Cimip3, Cimip6, Ciroz, Ckb, Ckm, Ckmt1, Ckmt2, Cks1brt, Clca1, Clca2, CLCA4, Clca4a, Clcnka, Cldn19, Cldn3,
Cldn9, Clec4a1, Clec4a3, Clec4b1, Clec4b2, Clec4g, Clec5a, Clic3, Clip3, Clps, Clpsl2, Clstn3, Cma1, Cmbl, Cmklr2, Cndp1, Cngb1, Cnn1, Cnn2, Cnot12, Ccr4, Cnpy1, Cnrip1, Col12a1, Col17a1,
Col1a2, Col20a1, Col4a3, Col4a4, Col5a1, Col5a2, Col8a1, Colq, Copb2, Coq8a, Coro2a, Coro6, Cox4i2, Coxfa4l2, Cpa1, Cpa6, Cpe, Cpeb2, Cped1, Cplx1, Cplx3, Creb3l2, Crip3, Crx, Crybg3,
Crygd, Csad, Csf2rb, Csf3, Csgalnact1, Csgalnact2, Csmd3, Csnk1g3, Csrnp1, Csrnp2, Csta1, Ctf2, Cthrc1, Ctnnbl1, Ctrcos, Ctsw, Cttnbp2, Cttnbp2nl, Ctxn3, Cuedc1, Cuzd1, Cwh43, Cxcl1, Cxcl2, Cxxc5,
Cyfip2, Cym, Cyp11a1, Cyp17a1, Cyp1a2, Cyp27a1, Cyp2b10, Cyp2d12, Cyp2d13, Cyp2d26, Cyp2d37-ps, Cyp2d40, Cyp2g1, Cyp2r1, Cyp3a13, Cyp4f14, Cyp4f17, Cyp4f18, Cyp4f37, Cyp4f39, Cyp4f40, Cyp4x1, Cyrib, Cys1, Cysrt1,
D030024E09Rik, D030045P18Rik, D130017N08Rik, D17Ertd648e, D230030E09Rik, D330050G23Rik, D430041D05Rik, D630041G03Rik, D730005E14Rik, D830013O20Rik, D930032P07Rik, D930048N14Rik, Dact2, Dbndd1, Dbndd2, Dclk2, Dcpp2, Ddc, Ddo, Cr2, Defb10, Defb15, Defb2, Defb21, Defb22,
Defb25, Defb29, Defb40, Defb43, Defb50, Defb9, Dema1, Dgat2, Dgka, Dgki, Dhrs2, Dio1, Dio2, Dipk1c, Diras1, Disp2, Dixdc1, Dlc1, Dlg2, Dlg5, Dll1, Dlx1as, Dlx4os, Dmac2, Dmrtc2,
Dmxl2, Dnaaf11, Dnah17, Dnah7b, Dnajb5, Dnajc22, Dnajc5b, Dnal1, Dnal4, Dnali1, Dnmt3b, Dpf1, Dpt, Dpysl5, Draxin, Drc1, Drc11l, Drc7, Dsg1a, Dsg1b, Dsg1c, Dsg2, Dsg3, Dsp, Dubr,
Duox1, Duox2, Dusp14, Dync1i1, Dysf, Dzip1, E030003E18Rik, E030011O05Rik, E030013I19Rik, E030024N20Rik, E030030I06Rik, E130201H02Rik, E130310I04Rik, E230025N22Rik, E330013P04Rik, Ear1, Ear12, Ear3, Ebf1, Ebi3, Ece1, Ecrg4, Ednra, Eepd1, Efcab10,
Efemp1, Efemp2, Efhb, Efnb2, Egfr, Egr2, Eif4e1b, Elane, Elapor1, Elmod2, Elobl, Eml2, Eml6, Emp3, Emx1, Enam, Enc1, Endou, Enho, Enpp2, Enpp6, Entpd7, Epcip, Epdr1, Epha2,
Ephb4, Epn3, Eppin, Epx, Ereg, Erich1, Esm1, Esrp2, Esyt3, Etnk2, Etv4, Eva1b, Exoc3l4, Exph5, Eya1, F11r, F12, F13b, F3, F630111L10Rik, Fa2h, Faah, Fabp3, Fabp4, Fads3, Faim,
Fam107a, Fam120b, Fam124a, Fam131b, Fam13a, Fam170a, Fam171a2, Fam171b, Fam184b, Fam186a, Fam186b, Fam220a, Fam221b, Fam222a, Fam228a, Fam228b, Fam241b, Fam25a, Fam3b, Fam47e, Fam50b, Fam89a, Fbln2, Fbln5, Fbln7,
Fbxl2, Fbxo15, Fbxo17, Fbxo32, Fbxo39, Fbxo40, Fbxo41, Fbxw13, Fbxw14, Fbxw16, Fbxw19, Fbxw22, Fbxw24, Fbxw26, Fbxw28, Fcgr4, Fcna, Fcrl5, Fcrl1, Fem1al, Fev, Ffar1, Ffar2, Ffar3, Ffar4,
Fga, Fgd2, Fgd4, Fgf10, Fgf17, Fgf2, Fgf20, Fgf21, Fgf23, Fgfbp1, Fgfbp3, Fhdc1, Fhod1, Filip1, Fimp1, Fkbp11, Fkbp9, Flacc1, Flnb, Flt3, Fmo2, Fn1, Fndc4, Fndc5, Fndc7,
Fndc8, Fos, Foxb2, Foxd4, Foxi2, Foxi3, Foxp2, Fpr1, Frem3, Frey1, Frs3, Frzb, Fscn2, Fsd1, Fsd2, Fsip1, Fst, Fstl3, Ftcd, Fut2b, Fxyd1, Fxyd5, Fzd9, G530011O06Rik, G630071F17Rik,
G6B, Gabrb1, Gabrp, Azin2, Gal, Galntl5, Galp, Galr3, Gapvd1, Garem2, Garin3, Gas2l2, Gbp2, Gbp3, Gbp5, Gbp7, Gcat, Gchfr, Gcnt2, Gcsam, Gdf11, Gdf3, Gdf5, Gdnf, Gem,
Gfap, Gfi1, Gfpt2, Ggn, Ggt6, Ghrh, Gimap1, Gipc3, Gja10, Gja5, Gja8, Gjb1, Gjd4, Gje1, Glb1l3, Gldc, Gldnos, Gli1, Gls2, Glt28d2, Glt8d2, Glyatl3, Gm10190, Gm10220, Gm10364,
Gm10466, Gm10510, Gm10549, Gm10857, Gm1110, Gm11437, Gm11548, Gm11747, Gm11981, Gm11992, Gm12171, Gm12253, Gm12409, Gm12709, Gm13031, Gm13272, Gm13276, Gm13278, Gm13283, Gm13285, Gm13287, Gm13290, Gm13315, Gm13580, Gm13582,
Gm136, Gm13752, Gm14204, Gm14379, Gm14461, GM14548, Gm14635, Gm15179, Gm15417, Gm1587, Gm15941, Gm1604b, Gm16702, Gm16863, Gm19276, Gm19299, Gm19303, Gm19345, Gm19510, Gm19619, Gm19990, Gm20139, Gm20735, Gm20740, Gm20743,
Gm20744, Gm20751, Gm20754, Gm20755, Gm20759, Gm266, Gm3415, Gm3646, Gm3985, Gm4792, Gm4814, Gm5082, Gm5083, Gm5086, Gm5089, Gm5105, Gm5108, Gm5111, Gm5122, Gm5134, Gm5142, Gm5148, Gm525, Gm5535, Gm5627,
Gm5766, Gm5779, Gm5833, Gm6034, Gm6370, Gm6408, Gm6498, Gm7444, Gm7854, Gm7904, Gm805, Gm8221, Gm8267, Gm829, Gm839, Gm8801, Gm9199, Gng11, Gng13, Gng7, Gngt1, Gnmt, Gnrhr, Golm2, Gp6,
Gpnmb, Gpr135, Gpr137b, Gpr141b, Gpr152, Gpr153, Gpr156, Gpr161, Gpr173, Gpr176, Gpr25, Gpr33, Gpr37, Gpr55, Gpr63, Gpr65, Gpr83, Gpr84, Gpx6, Gramd2a, Grap, Greb1l, Gria3, Grifin, Grip2,
Grxcr1, Gsc2, Gsdma2, Gsdma3, Gsdmc2, Gsdmc3, Gsdmc4, Gsta1, Gsta13, Gsta2, Gstp1, Gtsf1, Guca2b, Gucy1a2, Gucy1b2, Gulo, Gulp1, Gys2, Gzmf, Gzmk, Gzmn, H2-Ea, H2-Eb1, H2-M10.1, H2-M10.2,
H2-M10.5, H2-M10.6, H2-M5, H2-M9, H2-Q1, H2-Q2, H2-T10, H2-T22, H2-T3, H2AFB1, H2bl1, Hal, Hapln2, Has1, Has2, Has3, Hbegf, Hc, Hcar2, Hdac3, Hdac5, Hectd2os, Helt, Hepacam, Hephl1,
Herc3, Hes2, Hes3, Hey2, Hfe, Hgd, Hid1, Higd1c, Hint2, Hip1r, Hipk4, Hk1, Hk3, Hlx, Hmgb1-rs17, Hoatz, Homer3, Hoxa10, Hoxa3, Hoxb2, Hoxc4, Hoxc6, Hoxd10, Hoxd3, Hoxd3os1,
Hpcal4, Hpd, Hpdl, Hpgds, Hpn, Hpse2, Hrh3, Hsd11b2, Hsd17b1, Hsh2d, Hspa12b, Hspb7, Htr3b, Htr5a, Htr6, Htra4, Hyal6, Ica1l, Idh2, Iffo2, Ifit1, Ifit1bl1, Ifit1bl2, Ifitm1, Ifitm3,
Ifitm6, Ifitm7, Ifna14, Ifna2, Ifna4, Ifna5, Ifnab, Ifnb1, Ifnz, Ift70a1, Igfbp6, Igfbpl1, Igsf5, Iigp1, Ikzf3, Ikzf4, Il10ra, Il11ra2, Il11ra3, Il12a, Il12rb2, Il15, Il15ra, Il16, Il17a,
Il17ra, Il18rap, Il19, Il1f10, Il1rl2, Il1rn, Il22ra1, Il22ra2, Il23a, Il23r, Il33, Il4ra, Il5, Il6ra, Il6st, Il7r, Ildr1, Impdh1, Inhbc, Ins2, Insr, Ipo9, Iqcf4, Irag1, Irak3,
Irf2bpl, Irs1, Isg15, Islr, Itga1, Itga2, Itga5, Itga8, Itgb3, Itgb6, Itih2, Itk, Bri3, Itpk1, Itpr2, Iyd, Izumo1r, Jdp2, Jhy, Katnal2, Kbtbd12, Kcne5, Kcnh2, Kcnh6, Kcnip2,
Kcnip3, Kcnj1, Kcnj5, Kcnj8, Kcnk15, Kcnk16, Kcnk5, Kcnmb2, Kctd16, Kctd19, Kdf1, Keg1, Khdc1a, Khdc1c, Khdc3, Kif1a, Kif1b, Kif27, Kif4-ps, Kifc2, Kirrel1, Kirrel2, Klf15, Klhdc1, Klhl31,
Klhl33, Klhl41, Klhl5, Klk11, Klk13, Klk1b7-ps, Klk4, Klk7, Krabd3, Krt1, Krt13, Krt15, Krt24, Krt26, Krt27, Krt39, Krt42, Krt77, Krt8, Krtap10-10, Krtap10-22, Krtap10-24, Krtap10-31, Krtap12-1, Krtap12-22,
Krtap2-22, Krtap31-3, Krtap4-13, Krtap4-20, Krtap4-21, Krtap4-22, Krtap4-23, Krtap4-26, Krtap4-6, Krtap4-7, Krtap4-8, Krtap4-9, Krtap5-20, Krtap5-3, Krtap5-4, Krtap5-5, Krtap9-20, Kyat3, L1cam, Lama4, Lamb2, Lamc2, Lao1, Large2, Lars2,
Layn, Lck, Lcn2, Lcn4, Ldc1, Ldhb, Ldlrad3, Lepr, Lgals3, Lgalsl2, Lhfpl3, Lhfpl4, Lhx4, Liat1, Lif, Lifr, Lilra6, Lin7b, Lingo1, Lipa, Lipc, Lipt2, Lix1, Lman1l, Lmln, Lmod2,
Lnx1, LOC171588, Lonrf2, Loxl2, Loxl3, Lpar5, Lpcat2b, Lrrn4, Lrfn1, Lrfn4, Lrit3, Lrp2bp, Lrp5, Lrrc17, Lrrc2, Lrrc36, Lrrc37, Lrrc73, Lrrc75b, Lrrn2, Lsm14b, Lta, Ltb4r1, Ltc4s, Ly6g6c,
Lypd1, Lypd11, Lypd4, Lypd5, Lypd8, Lypd8l, Lysmd4, Lyve1, Fez1, Madcam1, Maff, Majin, Mall, Mamdc2, Mamdc4, Maml2, Man2a2, Map3k19, Map4, Gck, Gckr, Map6, Map7d1, Map7d3, Mapre3,
Mapt, Mas1, Mat1a, Matn1, Matn4, Mboat1, Lpcat4, Mcm3, Mcpt-ps1, Mcpt8, Mecr, Medag, Mei1, Meig1, Meikin, Meis1, Meis3, Meox1, Mep1b, Mesp2, Mettl21e, Mettl22, Mettl24, Mex3a, Mfap4,
Mfap5, Mgarp, Mgat4d, Mgat4f, Micall1, Mid2, Mill2, Milr1, Mindy4, Mir100, Mir100hg, Mir101a, Mir107, Mir10b, Mir124a-1, Mir124a-3, Mir125a, Mir133b, Mir147, Mir149, Mir1839, Mir192, Mir1932, Mir194-2, Mir1948,
Mir1961, Mir1969, Mir196b, Mir1983, Mir1a-1hg, Mir200a, Mir200b, Mir202, Mir204, Mir208a, Mir208b, Mir218-1, Mir3065, Mir3073a, Mir3078, Mir3081, Mir3086, Mir3088, Mir3089, Mir3092, Mir3093, Mir3099, Mir3102, Mir3109, Mir338,
Mir3967, Mir3968, Mir5112, Mir582, Mir615, Mir678, Mir692-1, Mir701, Mir711, Mir760, Mir99b, Mirlet7b, Mirlet7c-2, Mirlet7e, Misp, Mlc1, Mlf1, Mllt6, Mmp10, Mmp12, Mmp13, Mmp27, Mmp3, Mmp8, Mob3b,
Mocos, Mos, Mon1a, Morn4, Morrbid, Mospd4, Moxd2, Mprip, Mrap, Mras, Mrgprd, Mrgpre, Mrgprf, Mrgprg, Mrgprx1, Mro, Mms19, Ms4a1, Ms4a15, Ms4a20, Ms4a4d, Ms4a6b, Ms4a6c, Msantd1, Msgn1, Msln,
Pip, Msrb2, Mstn, Mt3, Mag, Mtcl3, Mtmr11, Mturn, Mtus1, Muc1, Muc6, Mucl3, Mup4, Mxra8, Myadm, Mybpc1, Myef2l, Myh10, Myh6, Myl1, Myl2, Myl3, Myl9, Mylk4, Myo1e,
Myo7b, Myocos, Myod1, Myom3, Myoz3, Myrfl, Myzap, Mzf1, N4bp2l1, N4bp3, Nacad, Nacc2, Nags, Nap1l5, Nat8, Nat8f6, Ncald, Ncan, Ncf2, Ncf4, Nckap1l, Necab1, Nectin4, Nedd9, Nek2,
Nek5, Neu2, Neu4, Neurod2, Neurod4, Neurod6, Neurog2, Neurog3, Nexn, Nfatc4, Nfkbid, Nfyc, Ngef, Ngfr, Ngp, Nhlh1, Nhlrc1, Nhsl1, Niban1, Niban2, Nid1, Nif3l1, Ninj2, Nipal1, Nipal4,
Nipsnap3a, Nkx2-6, Nkx2-9, Nlgn2, Nlrc4, Nlrc5, Nlrp2, Nlrp3, Nlrp6, Nmbr, Nme8, Nmu, Nnmt, Nodal, Nol3, Nol4, Nos3, Noxa1, Npas1, Npdc1, Nphs1, Nphs2, Npm3-ps1, Npnt, Nppb,
Npsr1, Npy4r, Nr1h3, Nr1h5, Nr1i2, Nr2e1, Nr2e3, Nr2f6, Ear2, Nr4a3, Nrarp, Nrep, Nrg4, Nrip3, Nrp2, Nrsn2, Nrxn2, Nsd1, Ntf5, Ntmt2, Ntsr2, Nuak2, Nucb2, Nudt17, Nwd1, Nxph2,
Oas1d, Oas1e, Oasl2, Obp2a, Obp2b, Obscn, Ociad2, Ocln, Ocm, Olah, OLFR403, Olfr426, OLFR43, OLFR64, Omp, Omt2a, Omt2b, Ooep, Opn1mw, Or10a3, Or10ac1, Or10ad1, Or10ad1b, Or10ad1c, Or10ak11,
Or10ak12, Or10ak13, Or10ak8, Or10ak9, Or10g1b, Or10g3, Or10g3b, Or10h28, Or10h5, Or10k2, Or10q3, Or10v5, Or10v9, Or11l3, Or12j2, Or13a19, Or13a24, Or13a25, Or13a26, Or13a27, Or13a28, Or13c25, Or13c7b, Or13j1, Or13l2,
Or1ab2, Or1e22, Or1e36-ps1, Or1i2, Or1l4, Or2a25, Or2ab1, Or2ad1, Or2ag1, Or2ag2, Or2ag20, Or2ak4, Or2ak5, Or2ak6, Or2at1, Or2b2, Or2b2b, Or2b6, Or2b7, Or2c1, Or2d3, Or2d3b, Or2d4, Or2h1, Or2h1b,
Or2h2, Or2j6, Or2k2, Or2r11, Or2r3, Or2t1, Or2t29, Or2t43, Or2t45, Or2t49, Or2w2, Or2w3b, Or2w4, Or2w6, Or2y11, Or2y12, Or2y13, Or2y14, Or2y17, Or2y1b, Or2y1c, Or2y1e, Or2y6, Or2y8, Or3a1c,
Or4d1, Or4d10c, Or4d11, Or4d2, Or4e1, Or4z4, Or51a10, Or51a24, Or51a25, Or51a39, Or51a43, Or51a7, Or51a8, Or51d1, Or51e2, Or51f1, Or51h1, Or51i2, Or51k1, Or51k2, Or51l14, Or51q1, Or51q1c, Or51r1, Or51s1,
Or51v14, Or51v8, Or52a24, Or52a33, Or52a5, Or52a5b, Or52ae9, Or52b1, Or52b3, Or52d3, Or52h2, Or52i2, Or52k2, Or52m1, Or52m2, Or52r1, Or52z12, Or55b10, Or5af1, Or5b12, Or5b21, Or5b96, Or5c1, Or6ae1, Or6c8b,
Or6d13, Or6d14, Or6d15, Or6e1, Or6k14, Or6k2, Or6k6, Or6k8, Or6s1, Or6y1, Or7c19, Or8a1b, Or8b12b, Or8s10, Or8s5, Or9a2, Or9a7, Or9e1, Or9s15, Or9s23, Osbpl3, Otogl, Otub2, Otx1, Otx2,
P2ry12, P2ry13, P2ry14, P2ry6, Pabpn1l, Pacsin1, Pacsin3, Padi2, Padi6, Palm, Palm3, Panx3, Papln, Pag1, Papss2, Paqr3, Patl2, Pax3, Pax4, Pax5, Pax6, Pax8, Pax9, Pbld1, Pbp2,
Pbx4, Pcdh1, Pcdh12, Pcdhga2, Pcdhgc4, Pcsk5, Pctp, Pde11a, Pde4a, Pde7b, Pde8b, Pdilt, Pdk4, Pdyn, Pdzd4, Pdzd9, Pdzk1ip1, Pebp4, Pecam1, Peli3, Penk, Perm1, Perp, Pfn4, Pgap6,
Pgghg, Pglyrp1, Pglyrp4, Phactr1, Phf11, Phf11a, Phf11b, Phf8l, Phlda2, Phlda3, Phldb1, Phox2a, Phyhip, Pi16, Pianp, Pik3ip1, Pilrb2, Pinc, Pir, Pira1, Pira11, Pira2, Pira4, Pira6, Pira7,
Pitpnm1, Piwil2, Pkd2l1, Pkdrej, Pkig, Pak1, Pla2g10, Pla2g10os, Pla2g1b, Pla2r1, Plaat3, Plagl1, Platr21, Platr22, Platr26, Platr9, Plb1, Plcg1, Plch1, Plec, Plekhb1, Plekhb2, Plekhd1, Plekhh1, Plin1,
Plin5, Plk3, Plpp2, Plpp6, Pls3, Plut, Plxna4os1, Plxnb3, Pmp2, Pnck, Pnmt, Podn, Podnl1, Rbp7, Pom121l2, Pon1, Pop5, Pou1f1, Pou2af1, Pou2af3, Pou5f1, Ppara, Ppargc1a, Ppif, Ppig,
Ppih, Ppm1j, Ppm1k, Ppm1n, Ppp1r14a, Ppp1r18, Ppp1r1c, Ppp1r36, Ppp1r36dn, Ppp1r3e, Ppp1r42, Ppp2cb, Ppp2r2cos, Ppp3r2, Ppt2, Prap1, Prdm13, Prdm9, Prickle3, Prkar1b, Prkcg, Prkg1, Prmt2, Procr, Prodh,
Prom2, Prph, Prrc2c, Prrt2, Prrt3, Try4, Prss33, Prss35, Prss3b, Prss41, Prss52, Prss8, Psma7, Psmb11, Psmb8, Pstpip2, Ptafr, Ptcra, Ptger2, Ptms, Ptprh, Ptprn, Ptprn2, Ptpru, Pttg1ip2,
Ptx3, Ptx4, Pygb, Pygo1, Pyroxd2, Pyy, Qrfpr, Qrich2, R3hcc1l, R3hdml, Rab33a, Rab34, Rab3gap1, Rabep1, Rabep2, Raet1a, Raet1b, Raet1c, Raet1d, Raet1e, Ralgps1, Ranbp3l, Rap1gap, Rap1gap2, Rap2a,
Rapgef2, Rapgef3, Rarg, Rarres2, Rasgef1a, Rasgrp2, Rasgrp4, Rasl10a, Rasl2-9, Rassf1, Rassf6, Rbbp8, Rbm20, Rbm41, Rbms1, Rbpms, Rd3, Rdh16, Rdh18-ps, Rdh19, Reck, Reep1, Rel, Rell2, Rep15,
Resp18, Rfpl4, Rftn2, Rfx4, Rgcc, Rgs19, Rhbdl2, Rhoj, Ripply2, Rln1, Rln3, Rnase1, Rnase11, Rnase2a, Rnase2b, Rnf130, Rnf157, Rnf180, Rnf223, Rnf224, Rnf32, Rnpep, Rogdi, Rp1, Rp1l1,
Rpl11, Rpl31, Rpl3l, Rps23rg1, Rps6ka1, Rragd, Rspo2, Rspo3, Rtl5, Rtp1, Rtp3, Rusc1, Rxfp3, Rxrg, Ryr2, S100a5, S100a7a, S100a8, Cabp1, Saa1, Saa3, Sack1c, Sack1f, Sack1h, Sacs,
Sardh, Sarm1, Saxo1, Saxo4, Saysd1, Sds, Sbspon, Scart2, Scd3, Scgb3a1, Scgn, Scn2b, Scn4a, Scnn1g, Scoc, Scpppq1, Scrt1, Scrt2, Sctr, Scube2, Sdcbp2, Sectm1a, Selp, Sema3c, Semg1,
Semp2l2b, Septin14, Septin4, Serinc2, Serp2, Serpinb1b, Serpinb1c, Serpinb6b, Spic, Serpinb9b, Serpine3, Sesn3, Sfmbt1, Sftpa1, Sftpd, Sfxn1, Sfxn3, Sfxn5, Sgk1, Sgo2a, Sgpp2, Sh2d1b1, Sh2d2a, Sh2d7, Sh3d19,
Sh3rf1, Sh3tc1, Sh3tc2, Shbg, Shc4, Shf, Shisa5, Sidt1, Siglec15, SIGLEC5, Siglece, Sigmar1, Sit1, Slamf8, Slc10a4-ps, Slc10a5, Slc12a1, Slc12a7, Slc14a1, Slc15a2, Slc15a3, Slc16a5, Slc16a8, Slc17a2, Slc17a3,
Slc17a8, Slc1a3, Slc22a12, Slc22a17, Slc22a22, Slc22a4, Slc24a4, Slc25a13, Slc25a23, Slc25a30, Slc25a41, Slc25a54, Slc26a10, Slc26a5, Slc26a7, Slc27a4, Slc28a1, Slc28a3, Slc2a2, Slc30a2, Slc32a1, Slc34a2, Slc35e4, Slc36a1os, Slc36a2,
Slc37a2, Slc38a8, Slc39a12, Slc3a1, Slc43a1, Slc44a3, Slc45a2, Slc46a2, Slc49a3, Slc4a11, Slc4a8, Slc4a9, Slc51b, Slc52a3, Slc5a1, Slc5a2, Slc5a4a, Slc60a2-ps1, Slc66a1, Slc68a1, Slc6a18, Slc6a19, Slc6a19os, Slc6a20a, Slc6a8,
Slc8a3, Slc9a2, Slc9a3, Slc9a5, Slc9c1, Slco4a1, Slfn10, Slfn8, Slfn9, Sln, Slpi, Smco3, Smim22, Smim23, Smkr1-ps, Smox, Smpdl3b, Snai2, Sncg, Snora47, Sntb2, Sorbs2os, Sorbs3, Sort1, Sost,
Sowahd, Sox17, Sp7, Spaca6, Spaca7, Spag11a, Spag11b, Spag16, Spag6, Spata18, Spata20, Spata21, Spata22, Spata2l, Spata45, Spata6l, Spats1, Spef1l, Spesp1, Spink7, Spink8, Spire2, Spmip2, Spmip8, Spp2,
Spry4, Spsb1, Sptan1, Sptbn1, Sptssb, Spz1, Srarp, Srgap3, Srxn1, Ss18l1, Ssh3, Sspn, Sstr5, Ssxb14, St18, St6galnac1, St6galnac4, St8sia3, Stac2, Stambp, Stap2, Stat4, Stbd1, Steap1, Stfa2,
Stfa2l1, Stfa3, Sting1, Stk33, Stmn3, Stmn4, Stmnd1, Stoml3, Ston2, Stox1, Stpg3, Stum, Stxbp5l, Sucnr1, Sulf1, Sult5a1, Sult6b1, Sun3, Susd5, Svil, Svs3a, Svs3b, Svs4, Svs5, Svs6,
Sybu, Syce1, Syce3, Sycp1, Syna, Synb, Sync, Syngr3, Synj2, Synpo2l, Sypl2, Syt11, Syt14, Syt5, T, Taar2, Taar3, Taar5, Taar7a, Taar8a, Taar9, Tac1, Tac2, Tacc2, Tacr2,
Tagln, Tas2r108, Tas2r137, Tas2r138, Tas2r144, Tbc1d19, Tbc1d21, Tbx21, Tcaf1, Tcaf3, Tcf15, Tcp10b, Tdo2, Tecta, Teddm1a, Teddm1b, Teddm2, Teddm3, Tek, Tekt2, Tekt5, Terb2, Tert, Tex101, Tex15,
Tex2, Tex24, Tex38, Tex50, Tfcp2l1, Tfeb, Tfpi2, Tgfa, Tgm1, Thap3, Them5, Themis2, Thrsp, Ticam2, Tifa, Tigd4, Tigit, Timd5, Timd7-ps, Timp1, Timp3, Tiparp, Tjp3, Tldc2, Tlr12,
Tlr2, Tlr9, Tm4sf19, Tm6sf1, Tmc3, Tmcc3, Tmco2, Tmco5a, Tmed6, Tmed9, Tmem100, Tmem109, Tmem119, Tmem125, Tmem130, Tmem139, Tmem150a, Tmem174, Tmem181b-ps, Tmem182, Tmem184b, Tmem215, Tmem232, Tmem236, Tmem35a,
Tmem41a, Tmem44, Tmem45a2, Tmem45b, Tmem52, Tmem52b, Tmem59l, Tmem63a, Tmem74, Tmem91, Tmprss5, Tmprss7, Tmsb10, Tmt1a3, Tnfaip6, Tnfaip8l3, Tnfrsf11a, Tnfrsf17, Tnfrsf18, Tnfrsf19, Tnfrsf22, Tnfsf13b, Tnfsf14, Tnfsf18, Tnnc2,
Tnni2, Tomm20l, Tpbgl, Tpd52l1, Tpm3, Tpm4, Tpsb2, Tpsg1, Tpst1, Tpte, Traf3ip3, Trem1, Trem2, Treml6, Trf, Trhr, Trhr2, Trim28, Trim30a, Trim30b, Trim47, Trim55, Trim6, Trim66, Trim69,
Triobp, Trnp1, Trpa1, Trpm6, Trpv1, Trpv2, Try5, Tslp, Tspan1, Tspan12, Tspan17, Tspan18, Tssk1, Tssk5, Ttc12, Ttc21a, Ttc23l, Ttc39a, Ttc39d, Ttc6, Ttc7b, Ttc8, Ttc9b, Ttr, Ttyh1,
Tub, Tubb3, Tubb4a, Tubgcp3, Tvp23a, Tyrobp, U90926, Ubqln3, Ubqln5, Uck2, Ucma, Ucn, Ucn3, Uevld, Ugdh, Ugp2, Ugt1a2, Ugt1a5, Unc13b, Unc45b, Upk1b, Upk3a, Upk3b, Upk3bl, Usp17ld,
Usp27x, Usp29, Usp40, Uts2b, Vav2, Vax2, Vcan, Vim, Vipr2, Vmn1r1, Vmn1r191, Vmn1r22, Vmn1r23, Vmn1r233, Vmn1r40, Vmn1r53, Vmn1r54, Vmn1r56, Vmn1r87, Vpreb3, Vrtn, Vsig2, Vstm5, Vwa2, Wap,
Wbscr25, Wdr64, Wfdc13, Wfdc15b, Wfdc2, Wipf3, Wls, Wnt16, Wnt2, Wnt2b, Wnt6, Xbp1, Xcl1, Xcr1, Xkrx, Xlr4c, Xpa, Yes1, Yipf1, Ypel1, Zan, Zap70, Zbtb38, Zbtb47, Zbtb7b,
Zbtb8a, Zbtb8b, Zc2hc1c, Zdhhc11, Zdhhc2, Zfhx2os, Zfp109, Zfp133-ps, Zfp286, Zfp287, Zfp296, Zfp358, Zfp366, Zfp385a, Zfp385c, Zfp418, Zfp521, Zfp541, Zfp572, Zfp579, Zfp580, Zfp593, Zfp641, Zfp647, Zfp664,
Zfp688, Zfp704, Zfp707, Zfp710, Zfp764, Zfp775, Zfp781a, Zfp819, Zfp839, Zfp862-ps, Zfp869, Zfp92, Zim1, Zkscan4, Zkscan7, Zmat3, Zp2, Zp3, Zp3r, Zpld2, Zswim5, Zyx

Gene set: H3K27me3 G1E-ER4 mm9
